Gene set: 17410534-Table1
Species: Homo sapiens
Database: Harmonizome dataset GeneSigDB Published Gene Signatures
Study: PMID:17410534
Link: http://genesigdb.org/genesigdb/signaturedetail.jsp?signatureId=17410534-Table1
Set type: PubMedID
Association: gene-PubMedID associations by PubMedID of publication reporting gene signature
Measurement: association by data aggregation

Genes (63):
- CLDN8 (claudin 8)
- FOLR1 (folate receptor alpha)
- MYH11 (myosin heavy chain 11)
- DLGAP5 (DLG associated protein 5)
- CXCL10 (C-X-C motif chemokine ligand 10)
- LDB2 (LIM domain binding 2)
- NDC80 (NDC80 kinetochore complex component)
- CSN2 (casein beta)
- MELK (maternal embryonic leucine zipper kinase)
- ACACB (acetyl-CoA carboxylase beta)
- CENPE (centromere protein E)
- SLC15A3 (solute carrier family 15 member 3)
- MOXD1 (monooxygenase DBH like 1)
- SERPINE1 (serpin family E member 1)
- CCNB1 (cyclin B1)
- USP39 (ubiquitin specific peptidase 39)
- KPNA2 (karyopherin subunit alpha 2)
- COL11A1 (collagen type XI alpha 1 chain)
- TPX2 (TPX2 microtubule nucleation factor)
- LALBA (lactalbumin alpha)
- CNN1 (calponin 1)
- MMP13 (matrix metallopeptidase 13)
- FABP3 (fatty acid binding protein 3)
- NUP155 (nucleoporin 155)
- VCAN (versican)
- KRT15 (keratin 15)
- FABP4 (fatty acid binding protein 4)
- ECT2 (epithelial cell transforming 2)
- KRT5 (keratin 5)
- ELF5 (E74 like ETS transcription factor 5)
- SMARCA5 (SNF2 related chromatin remodeling ATPase 5)
- RRM2 (ribonucleotide reductase regulatory subunit M2)
- KIF23 (kinesin family member 23)
- TK1 (thymidine kinase 1)
- MCM10 (minichromosome maintenance 10 replication initiation factor)
- TPM2 (tropomyosin 2)
- PMEPA1 (prostate transmembrane protein, androgen induced 1)
- MYLK (myosin light chain kinase)
- ASPM (assembly factor for spindle microtubules)
- NOX4 (NADPH oxidase 4)
- CCL2 (C-C motif chemokine ligand 2)
- SLC16A4 (solute carrier family 16 member 4)
- TP63 (tumor protein p63)
- RANBP1 (RAN binding protein 1)
- CDK1 (cyclin dependent kinase 1)
- PRAF2 (PRA1 domain family member 2)
- HMMR (hyaluronan mediated motility receptor)
- GHR (growth hormone receptor)
- OAS1 (2'-5'-oligoadenylate synthetase 1)
- EGF (epidermal growth factor)
- PTHLH (parathyroid hormone like hormone)
- ETNK1 (ethanolamine kinase 1)
- SPAG5 (sperm associated antigen 5)
- PTTG1 (PTTG1 regulator of sister chromatid separation, securin)
- MFGE8 (milk fat globule EGF and factor V/VIII domain containing)
- GPRC5B (G protein-coupled receptor class C group 5 member B)
- MTHFD2 (methylenetetrahydrofolate dehydrogenase (NADP+ dependent) 2, methenyltetrahydrofolate cyclohydrolase)
- NUP93 (nucleoporin 93)
- FN1 (fibronectin 1)
- SFTPD (surfactant protein D)
- P4HA1 (prolyl 4-hydroxylase subunit alpha 1)
- INHBA (inhibin subunit beta A)
- CCN4 (cellular communication network factor 4)
